Organism: Mus musculus (genes given as human orthologs)
Source: Harmonizome dataset MPO Gene-Phenotype Associations
Set type: phenotype
Association: gene-phenotype associations from phenotyping studies of knockout mice
Measurement: association by various assays depending on phenotype

Genes (1234):
AAAS, ABCA1, ABCA2, ABCB4, ABCD1, ABCG5, ABL2, ACADL, ACD, ACE, ACHE, ACOX1, ACR, ACRBP, ACSBG1, ACSL4, ACTB, ACVR2A, ADA, ADAD1, ADAM1A, ADAM2, ADAMTS1, ADAMTS18, ADAMTS2,
ADCY10, ADCY3, ADCYAP1, ADCYAP1R1, ADGRG2, ADM, ADORA2B, ADRA1B, ADRA2B, ADRM1, AFF1, AFF4, AFP, AGFG1, AGO4, AGPS, AGR2, AGT, AGTPBP1, AHR, AIRE, AIRN, AK7, AKAP1, AKAP12,
AKAP13, AKAP4, AKAP9, AKR1A1, AKR1C3, AKT1, ALDH2, ALKBH1, ALKBH5, ALPG, ALX3, AMBP, AMH, AMHR2, ANK1, ANKH, ANPEP, ANTXR1, ANTXR2, AP3B1, AP3D1, APAF1, APC, APC2, APLNR,
APOB, APRT, AQP2, AQP7, AR, AREG, ARHGAP1, ARHGDIA, ARID4A, ARID5B, ARL6, ARNT, ARSB, ASPH, ASPM, ASTL, ASZ1, ATAD2B, ATAT1, ATCAY, ATF4, ATM, ATN1, ATP1A4, ATP2A2,
ATP2B2, ATP2B4, ATP7A, ATP7B, ATP8B3, ATXN2, ATXN7, AURKC, AXIN1, B3GALNT1, B3GNT5, B4GALNT1, B4GALT1, BAX, BAZ1B, BBIP1, BBS1, BBS2, BBS4, BCKDK, BCL2L1, BCL2L2, BCL6, BDNF, BICC1,
BMAL1, BMP15, BMP2, BMP4, BMP8A, BMP8B, BMPR1B, BOLL, BRCA1, BRCA2, BRDT, BRK1, BRWD1, BSCL2, BSG, BTF3, BTRC, BUB1, BUB1B, C1orf56, C3, CA2, CABLES1, CACNA1A, CACNA2D2,
CACNB4, CACNG2, CACNG8, CADM1, CALCRL, CALR3, CAMK2G, CAMK4, CAPZA3, CASK, CATSPER1, CATSPER2, CATSPER3, CATSPER4, CATSPERD, CAV1, CBS, CBX3, CBY1, CCDC159, CCDC169-SOHLH2, CCNA1, CCNB1IP1, CCNB2, CCND1,
CCND2, CCNE2, CCS, CD320, CD46, CD59, CD9, CDC14B, CDC20, CDC25B, CDC73, CDH1, CDH23, CDK16, CDK2, CDK4, CDK5RAP2, CDK6, CDKN1B, CDKN1C, CDKN2A, CDKN2D, CDO1, CDX2, CEBPA,
CEBPB, CELF1, CELF3, CENPB, CEP290, CEP41, CFB, CFTR, CGA, CHD5, CHD7, CHDH, CHRNA7, CHST10, CHST14, CHST15, CHST8, CHTF18, CHUK, CIB1, CIMAP3, CIT, CKS2, CLCN1, CLCN2,
CLCN3, CLDN11, CLGN, CLIC4, CLIP1, CLN3, CLN8, CLOCK, CLPP, CNBD2, CNOT7, CNPY4, CNR1, CNTNAP1, COL17A1, COL1A1, COL4A1, COMT, COPS2, CPE, CPEB1, CPEB3, CPLX1, CREM, CRISP1,
CRTC1, CSF1, CSF1R, CSF2, CSHL1, CSNK2A2, CST3, CSTF2T, CTCFL, CTNNA2, CTNNB1, CUL4A, CUX1, CXCL12, CXCL14, CXCR4, CXXC1, CYP11B2, CYP17A1, CYP19A1, CYP26B1, CYP27B1, CYP7B1, DAB1, DACT1,
DAZ2, DAZAP1, DCN, DCX, DDO, DDR1, DDR2, DDX20, DDX25, DDX4, DERL2, DGKA, DHCR24, DHH, DICER1, DIDO1, DIO3, DKC1, DKKL1, DLGAP5, DLK1, DLL3, DMBX1, DMC1, DMD,
DMRT1, DMRTC2, DNAH1, DNAH11, DNAJA1, DNAJC6, DND1, DNMT1, DNMT3L, DPCD, DPPA3, DPPA4, DPY19L2, DRC5, DRD2, DSCAM, DSE, DUOX2, DYNC1H1, DYNLRB2, DYNLT2, DYNLT2B, E2F4, EBF2, EDA,
EDARADD, EFEMP1, EFNB2, EGFR, EGR1, EGR4, EHD1, EHD4, EIF2AK4, EIF2S2, EIF4G3, EIF4H, ELAVL4, ELK1, ELMO1, ELOVL2, ELOVL4, ELOVL5, EMC10, EN1, EN2, ENO4, ENTPD5, EOMES, EPB41L2,
EPHA1, EPHA4, EPHB6, ERCC1, ERCC2, ESR1, ESR2, ETNK2, ETV4, ETV5, EVC, EVX2, EWSR1, EXO1, EYA1, EYA4, F10, F13A1, F2R, FADS2, FAM91A1, FANCA, FANCC, FANCD2, FANCG,
FANCL, FASLG, FBXO47, FBXO7, FECH, FES, FETUB, FGA, FGF23, FGFR2, FGFR3, FGG, FHL5, FIGLA, FIGN, FKBP4, FKBP6, FLNA, FMN1, FMN2, FNDC3A, FOXA2, FOXC1, FOXI1, FOXJ1,
FOXL2, FOXN1, FOXO3, FOXP3, FOXS1, FREM2, FSHB, FSHR, FST, FUS, FUT1, FUT2, FZD1, FZD4, GABBR1, GABRA1, GABRD, GABRG2, GADD45A, GADD45G, GAL, GAL3ST1, GALNT3, GALNTL5, GAMT,
GAPDHS, GATA5, GATM, GBA2, GCGR, GDF5, GDF7, GDF9, GFUS, GGT1, GHR, GHRH, GHRHR, GJA1, GJA4, GLB1, GLRA1, GLRB, GMCL1, GNAO1, GNAZ, GNPAT, GNRH1, GNRHR, GOLGA3,
GOPC, GPD2, GPR149, GPR3, GPRC6A, GPX4, GPX5, GRHL2, GRIA3, GRID2, GRIN1, GRM1, GRN, GSN, GSTA4, GSX1, GTF2A1, GTF2I, GTSF1, GUSB, H1-7, H3-3A, HAND1, HBS1L, HBZ,
HCN2, HCST, HDAC2, HELQ, HERC2, HERC4, HEXA, HEXB, HFM1, HIP1, HJV, HK1, HLA-DQB1, HMGA1, HMGA2, HMGB2, HMMR, HMOX1, HMX3, HNF1A, HOOK1, HORMAD1, HORMAD2, HOXA10, HOXA11,
HOXA13, HOXB13, HOXD10, HOXD11, HOXD13, HPGD, HR, HSD17B4, HSF1, HSF2, HSP90AA1, HSPA2, HSPA4, HSPA4L, HSPA5, HTR2B, HTR3A, HYDIN, ID2, IDO1, IFNG, IFNGR1, IGF1, IGF2R, IGFALS,
IKBKG, IL10, IL11RA, IL13, IL15, IL1RN, IL2RG, IL4, IL5, IL6ST, IMMP2L, ING2, INHA, INHBA, INHBB, INKA1, INPP5B, INSL3, INSL5, INSL6, IP6K1, IRS2, IRS4, ITGB1, ITGB3,
IZUMO1, JAG2, JAM3, JMJD1C, JUND, KALRN, KAT6A, KATNAL1, KATNB1, KCNJ6, KCNMA1, KCNN2, KCNN3, KCNU1, KDM1B, KDM3A, KDM4D, KHDC3L, KHDRBS1, KHDRBS3, KIF11, KIF18A, KIF19, KIF1C, KISS1,
KISS1R, KIT, KITLG, KL, KLF3, KLF5, KLHL10, KLHL20, KMT2A, KMT2B, KMT2C, KMT2E, KPNA1, KPNA6, KRT8, KY, L1CAM, LAMP2, LARGE1, LARP7, LATS1, LBH, LBR, LCN2, LDHC,
LEP, LEPR, LFNG, LGR4, LHB, LHCGR, LHFPL2, LHX3, LHX9, LIF, LIG4, LIMK2, LIN28A, LIPC, LIPE, LMNA, LMTK2, LMX1A, LNPK, LOC101929327, LPAR3, LPIN1, LPP, LRP8, LRPAP1,
LSR, LUM, M1AP, MAB21L1, MAD2L2, MAEL, MAFB, MAGEL2, MAK, MAN2A2, MAP1B, MAP2, MAP3K2, MAP3K4, MAP7, MAPK8IP2, MARCKSL1, MARF1, MARK2, MBD2, MBTPS1, MC4R, MCL1, MCM8, MCM9,
MCOLN3, MCPH1, MDC1, MDM2, MECOM, MECP2, MEFV, MEI1, MEI4, MEIG1, MEIOB, MEP1A, MEP1B, MFGE8, MGAT2, MGRN1, MIR9-3, MITF, MKKS, MLH1, MLH3, MMEL1, MMP12, MMP14, MMP9,
MNS1, MORC1, MOS, MOV10L1, MPP1, MPST, MPZ, MRC1, MRE11, MRNIP, MSH4, MSH5, MSI2, MST1R, MTA2, MTF2, MTM1, MUC16, MYBL1, MYC, MYO6, MYO7A, NACC1, NANOS2, NANOS3,
NAT2, NBN, NCOA1, NCOA2, NCOA3, NCOA5, NCOA6, NDC1, NDUFS6, NECTIN2, NECTIN3, NEIL1, NEK1, NEURL1, NFATC3, NFIA, NFKB2, NHERF1, NHLH2, NKD1, NKD2, NKX1-1, NKX2-1, NKX2-2, NKX3-1,
NLRP3, NLRP5, NOBOX, NOS1, NOS2, NOS3, NOTCH3, NPC1, NPEPPS, NPHP1, NPHP4, NPM2, NPR1, NPR2, NPR3, NPY1R, NPY4R, NR0B1, NR0B2, NR1D1, NR1H2, NR1H3, NR2C2, NR2E1, NR2F2,
NR4A1, NR5A1, NR5A2, NRARP, NRG1, NRG2, NRIP1, NRK, NRP2, NSUN2, NSUN7, NTF3, NUMBL, NUP210L, NXF2, NXPH1, OAZ3, OCA2, OCLN, ODF1, ODF2, OLFM1, OOEP, OPRK1, OPRM1,
OTC, OTOG, OTX1, OTX2, OVOL1, OXT, OXTR, P2RX1, PA2G4, PABPC1L, PABPN1L, PADI6, PAFAH1B1, PAFAH1B2, PAH, PAIP2, PANK2, PAPOLB, PARL, PARP1, PATZ1, PAX6, PAX8, PCNA, PCSK1,
PCSK2, PCSK4, PCSK6, PCYT1A, PCYT1B, PDE3A, PDE4D, PDGFB, PDILT, PEA15, PER1, PER2, PEX3, PEX7, PFDN5, PGAP1, PGK2, PGM3, PGR, PHB2, PHF13, PI4K2A, PICK1, PIN1, PIP5K1A,
PIP5K1B, PITX3, PIWIL1, PIWIL2, PIWIL4, PKD1, PKDREJ, PLA2G10, PLA2G3, PLA2G4A, PLA2G6, PLAG1, PLCB1, PLCD4, PLD6, PLEKHA1, PLEKHA5, PLG, PLIN2, PLTP, PMP22, PMS2, POLG, POMGNT1, POMK,
POR, PORCN, POSTN, POU1F1, POU4F3, POU5F2, PPARD, PPARG, PPARGC1A, PPM1D, PPP1CC, PPP1R13L, PPP5C, PRDM1, PRDM14, PRDM9, PRDX4, PRF1, PRKACA, PRKAR1A, PRKCE, PRKG1, PRKRA, PRL, PRLR,
PRM1, PRM2, PRM3, PRMT1, PRND, PRNP, PROP1, PRSS21, PRSS37, PSAP, PSEN1, PSIP1, PSMC3, PSMC3IP, PSMC4, PSME4, PTCH1, PTDSS2, PTGER2, PTGFR, PTGS1, PTGS2, PTH2, PTPN11, PTPN6,
PTPRJ, PTPRS, PTTG1, PTX3, PUM1, PXMP2, QKI, RABGGTA, RABL2A, RAD18, RAD21, RAD21L1, RAD23B, RAD51C, RAMP2, RANBP1, RANBP9, RAP1B, RARA, RARG, RBM44, RBM5, RBP4, RCAN1, REC8,
RELB, RELN, REST, RET, RHCG, RIF1, RIMBP3, RINT1, RLN1, RNF141, RNF168, RNF17, RNF41, RNF8, ROPN1, ROR2, RORA, RORB, ROS1, RPL38, RPS6KA3, RSPH1, RSPO1, RSPO2, RTP1,
RTP2, RUNX1T1, RXFP1, RXFP2, RXRB, RYBP, S1PR2, S1PR3, SAFB, SAMD4A, SAT1, SBF1, SCARA5, SCARB1, SCD, SCMH1, SCN1A, SCRIB, SCYL1, SEC23IP, SELENOP, SEPTIN10, SEPTIN12, SEPTIN4, SERPINA5,
SERPINC1, SERPINE2, SFRP4, SFTPC, SGMS1, SGO2, SGPL1, SH2B1, SH3PXD2B, SHANK1, SHARPIN, SHH, SIAH1, SIRT1, SIRT6, SIX5, SLC11A2, SLC12A2, SLC12A6, SLC13A1, SLC14A1, SLC19A2, SLC25A31, SLC26A4, SLC26A8,
SLC2A3, SLC2A8, SLC30A1, SLC34A1, SLC35C1, SLC45A2, SLC4A2, SLC6A6, SLC7A7, SLC9A1, SLC9A2, SLC9A3, SLC9A8, SLC9C1, SLIRP, SLX4, SMAD1, SMAD3, SMAD5, SMAD7, SMARCA2, SMARCAD1, SMARCB1, SMC1B, SMCP,
SMPD1, SMPD3, SMS, SMTN, SNAI2, SNAP25, SOCS5, SOD1, SOX2, SOX3, SOX8, SP4, SPACA1, SPAG16, SPAG6, SPAG9, SPAM1, SPAST, SPATA22, SPEF2, SPEM1, SPESP1, SPINK2, SPMAP2, SPO11,
SPPL3, SPRED2, SPTA1, SPTB, SPTBN4, SRC, SRD5A1, SRY, SS18L1, STAM, STAT5A, STAT5B, STAT6, STK11, STK36, STK39, STRBP, STUB1, STX2, STYX, SULF2, SULT1E1, SUN1, SURF1, SYCE1,
SYCE2, SYCE3, SYCP1, SYCP2, SYCP3, SYT2, SYT7, TAF4B, TAF7L, TALDO1, TARBP2, TAS1R1, TASP1, TBC1D20, TBPL1, TBPL2, TBX15, TBX3, TBX6, TBXT, TCF3, TCL1A, TDRD1, TDRD5, TDRD6,
TDRD7, TDRD9, TDRKH, TEKT2, TEKT3, TEKT4, TERB1, TERC, TERT, TET1, TEX101, TEX12, TEX14, TEX15, TGFB1, TGFBR3, TGIF1, TGM4, THBS1, THRA, TIAL1, TIMP1, TINF2, TIPARP, TK1,
TKT, TLR3, TLR6, TMF1, TMPRSS2, TMPRSS6, TNF, TNFAIP6, TNFRSF11A, TNFSF11, TNP1, TNP2, TNS1, TNS2, TOP3B, TP53, TP53BP1, TP63, TP73, TPGS1, TPST1, TPST2, TRAF3IP2, TRAF4, TRIM28,
TRIM32, TRIP13, TRPM6, TRPV6, TSC22D3, TSHR, TSIX, TSN, TSSK6, TTLL1, TTLL5, TTPA, TUBB2B, TYR, TYROBP, TYRP1, UBAP2L, UBB, UBE2A, UBE2B, UBE2Q1, UBE3A, UBE3B, UBR2, UNC5C,
UPF1, USF2, USP1, USP14, USP2, USP42, UTP14C, VANGL2, VASN, VDAC3, VDR, VEGFA, VEZT, VGF, VIP, VIPR2, VPS54, VRK1, VSX2, WDR48, WHRN, WIPF3, WNT3A, WNT5A, WNT6,
WNT7A, WT1, WWOX, WWTR1, XPA, XRCC5, XRCC6, YBX2, YBX3, YWHAE, ZAN, ZAR1, ZBTB16, ZBTB7B, ZC3HC1, ZEB1, ZFHX3, ZFP36L2, ZFP42, ZFX, ZGLP1, ZIC3, ZNF143, ZNF148, ZNF318,
ZNF35, ZNF384, ZNF613, ZNF830, ZP1, ZP2, ZP3, ZPBP, ZPBP2

Gene set: abnormal reproductive system physiology
any functional anomaly of the organs associated with producing offspring (Mammalian Phenotype Ontology, MP_0001919)
Link: http://www.informatics.jax.org/searches/Phat.cgi?id=MP:0001919
